Organism: Homo sapiens
Source: ChEA3 tissue library, cervix
Content: genes co-expressed with the factor in samples of this tissue

Co-expressed genes (300):
CTA-440B3.1, RPL23AP22, CLEC4F, NIFKP2, PCMTD1P2, RPL23AP63, RPL10AP5, RPS6P2, CTD-3066C23.1, RP11-63E16.1, ZNF209P, RP11-348M3.2, FTLP5, ARF4P1, MYL6P5, RPS15AP17, FABP5P11, H3P12, AC005019.2, HMGB1P9, HMGB1P41, RP11-94D20.1, RP11-1060J15.5, ACTR3P2, RPS11P7,
LOXHD1, UPK3A, RP11-5P22.1, RPL12P26, RP11-213G2.5, FTOP1, RPL32P31, RP11-110J1.2, SULT6B1, ZDHHC22, UQCRFS1P2, RPL12P27, RPL15P20, OR2C1, RPS3AP24, EIF2S2P2, SLC25A5P5, RP11-1036F1.1, RPL12P29, EEF1B2P1, TMEM210, RP3-375P9.2, AC104843.3, CAP1P2, PLA2G5,
ZNF807P, RPS26P3, RP11-665C16.1, RP11-841C19.1, RP11-397P13.7, NOC2LP2, NPM1P30, RPS7P3, RP11-353H3.1, ANP32AP1, UQCRBP1, HSPA8P9, AC007899.3, FO538757.2, CNOT6LP1, AL353662.1, UBE2QL1, RP11-129B9.1, DDX11L9, RP11-570G20.1, RP11-6C10.1, RP11-458I7.1, TRIM71, RPSAP21, RP3-340H11.2,
LRRC39, RP11-331F4.4, RP11-365H23.1, EN2, OSR1, PSMB3P2, RP13-926M18.1, RPL11P5, ARHGAP6, RPL6P12, ZNF441, AC006539.2, RPL6P30, TM4SF5, RP5-1068B5.1, RP11-159H3.1, MT1L, TFF2, VRTN, SLC6A4, RP3-334F4.2, RPL12P19, HPGDS, RPL7P25, RP11-1396O13.2,
RP11-697N18.1, HTATSF1P2, SEZ6, RP11-371E8.4, RP11-334L9.1, SLC5A2, OR4A14P, ITGB7, CENPS-CORT, HOPX, CD207, TNFSF18, HYAL4, RPL30P14, IL22RA2, RP11-3K24.3, RPS15AP12, RP11-715J22.1, PTMAP1, RP11-259F16.3, CTA-85E5.6, RP11-849F2.10, RP11-558O12.1, RP11-356O24.1, EEF1DP3,
NCR1, KBTBD3, BLNK, SLC9B1, RPS4XP14, CDNF, RP11-323I15.2, CYP7A1, CTLA4, PYHIN1, AC073900.4, ZMYND15, GAPDHP14, FCRL3, PTMAP3, DUSP18, CTD-2410N18.1, SEPTIN7P9, SH2D3C, RP11-296O14.1, RPL21P123, SEC14L3, ERV3-1, TRPM6, RP11-64K12.1,
ERMN, ZNF157, RP11-346C16.4, RPL6P25, CTD-2192J16.20, KRT26, RPS7P10, TMEM273, CCL19, EBI3, MTM1, BORCS7, CCDC146, RPL36AP41, P2RY10, RP11-8J23.1, RP5-994D16.12, RGPD1, DPP10, CATSPER1, RP11-488C13.1, RPL23AP11, APOBEC3H, TNFRSF8, GNGT2,
RP11-12A2.1, SLC5A12, CTD-3105H18.14, CD244, NAT1, RPL23AP18, RP11-58A11.2, XPA, TAF9BP1, RP11-219I21.1, RPL6P21, TPO, CCR2, MUC15, ADTRP, RP11-643G16.4, AC074141.1, RSPH4A, SLC4A8, KCNAB1, VWC2, ATG4A, TMEM144, P2RY14, RFTN1P1,
RGN, TBC1D19, MAP1LC3B2, RP4-765C7.2, RP11-165H4.2, SLC24A2, ANKRD7, RPL21P8, APOF, TPK1, RPL7AP60, FMO9P, ZNF136, RP11-382N13.1, CNEP1R1, AL590235.1, SCTR, ZNF484, TXLNGY, RP11-290L7.5, FLJ42102, ACOT4, OR13I1P, TTPA, SPATA31A7,
SDS, RP11-3K24.1, ZNF468, TMSB15B, RP11-7D5.2, SHLD2P1, RASGRP2, C16orf89, MRC1, RP11-805L22.2, CEACAM3, TMSB4Y, AGBL4, RP11-452K12.6, ETFRF1, PTCHD1, RP11-64C12.3, MPHOSPH6, IL23A, CDIN1, AC010677.5, VENTX, TTYH2, HMGB1P3, CA13,
RP11-214O14.1, CD300LG, ASGR2, AMY1B, RPL34P34, ZNF425, HLA-DQA2, RP11-435F17.1, RPL6, CTD-2179L22.1, RTBDN, ZNF221, RNF7, ADPRM, TEKT2, RPL3P7, FLG2, FAHD2CP, TSGA13, RP11-313E4.1, MIA, HACD4, EFCAB10, GATM, CD1E,
LRRC49, TMEM128, RPL23AP48, CCDC62, RP11-561B11.1, TBX5, SLC10A7, RP11-209A2.1, RP11-416L21.1, SELPLG, TRDMT1, RP11-722G7.1, CABP1, PGGT1B, RP1-273G13.1, AC005262.4, RPL3P8, KLHL20, MMP10, RP11-274E7.2, HNRNPA1P3, RP11-1072N2.2, BACC1, FMO1, CTD-2311A18.1

Transcription factor: ZFY (zinc finger protein Y-linked)
